microRNA set: ASGR1
Species: Homo sapiens
Database: miEAA, miRTarBase mature

microRNAs (16):
hsa-miR-4668-3p, hsa-miR-3667-3p, hsa-miR-623, hsa-miR-6734-3p, hsa-miR-211-5p, hsa-miR-362-5p, hsa-miR-4755-5p, hsa-miR-3127-3p, hsa-miR-454-5p, hsa-miR-500b-5p, hsa-miR-204-5p, hsa-miR-5006-3p, hsa-miR-501-5p, hsa-miR-335-5p, hsa-miR-6826-3p, hsa-miR-6756-3p
